# Small Intestine - Terminal Ileum Male 40-49

Organism: Homo sapiens
Source: Enrichr library GTEx Tissues V8 2023
Set type: genes expressed above or below average in a tissue or tissue sample
Resource: https://gtexportal.org/home/

Up-regulated or higher (100):
- ACE (angiotensin I converting enzyme)
- ACE2 (angiotensin converting enzyme 2)
- ACSL5 (acyl-CoA synthetase long chain family member 5)
- ADGRG7 (adhesion G protein-coupled receptor G7)
- ALPI (alkaline phosphatase, intestinal)
- AMN (amnion associated transmembrane protein)
- ANKS4B (ankyrin repeat and sterile alpha motif domain containing 4B)
- ANPEP (alanyl aminopeptidase, membrane)
- ANXA13 (annexin A13)
- AOC1 (amine oxidase copper containing 1)
- APOA4 (apolipoprotein A4)
- APOBEC1 (apolipoprotein B mRNA editing enzyme catalytic subunit 1)
- BAIAP2L2 (BAR/IMD domain containing adaptor protein 2 like 2)
- BTNL3 (butyrophilin like 3)
- C11orf86 (chromosome 11 open reading frame 86)
- C17orf78 (chromosome 17 open reading frame 78)
- CCL25 (C-C motif chemokine ligand 25)
- CCR9 (C-C motif chemokine receptor 9)
- CDHR2 (cadherin related family member 2)
- CDHR5 (cadherin related family member 5)
- CEACAM18 (CEA cell adhesion molecule 18)
- CEACAM20 (CEA cell adhesion molecule 20)
- CHST5 (carbohydrate sulfotransferase 5)
- CLDN15 (claudin 15)
- CPO (carboxypeptidase O)
- DEFA5 (defensin alpha 5)
- DEFA6 (defensin alpha 6)
- DGAT1 (diacylglycerol O-acyltransferase 1)
- DHRS11 (dehydrogenase/reductase 11)
- DMBT1 (deleted in malignant brain tumors 1)
- DPEP1 (dipeptidase 1)
- ENPEP (glutamyl aminopeptidase)
- EPS8L3 (EPS8 signaling adaptor L3)
- ERICH4 (glutamate rich 4)
- FABP2 (fatty acid binding protein 2)
- FABP6 (fatty acid binding protein 6)
- FAM151A (family with sequence similarity 151 member A)
- FAM177B (family with sequence similarity 177 member B)
- FCRL2 (Fc receptor like 2)
- GBA3 (glucosylceramidase beta 3 (gene/pseudogene))
- GUCA2A (guanylate cyclase activator 2A)
- GUCA2B (guanylate cyclase activator 2B)
- HKDC1 (hexokinase domain containing 1)
- HNF4G (hepatocyte nuclear factor 4 gamma)
- IL2 (interleukin 2)
- ITLN2 (intelectin 2)
- KCNJ13 (potassium inwardly rectifying channel subfamily J member 13)
- MADCAM1 (mucosal vascular addressin cell adhesion molecule 1)
- MALRD1 (MAM and LDL receptor class A domain containing 1)
- MEP1A (meprin A subunit alpha)
- MEP1B (meprin A subunit beta)
- MISP (mitotic spindle positioning)
- MOGAT3 (monoacylglycerol O-acyltransferase 3)
- MS4A10 (membrane spanning 4-domains A10)
- MS4A8 (membrane spanning 4-domains A8)
- MTTP (microsomal triglyceride transfer protein)
- MUC17 (mucin 17, cell surface associated)
- MUC2 (mucin 2, oligomeric mucus/gel-forming)
- MUC3A (mucin 3A, cell surface associated)
- MYO1A (myosin IA)
- MYO7B (myosin VIIB)
- MYRFL (myelin regulatory factor like)
- NAALADL1 (N-acetylated alpha-linked acidic dipeptidase like 1)
- NLRP6 (NLR family pyrin domain containing 6)
- PEPD (peptidase D)
- PLCB3 (phospholipase C beta 3)
- PRAP1 (proline rich acidic protein 1)
- RBP2 (retinol binding protein 2)
- REG4 (regenerating family member 4)
- SCML4 (Scm polycomb group protein like 4)
- SI (sucrase-isomaltase)
- SLC10A2 (solute carrier family 10 member 2)
- SLC13A1 (solute carrier family 13 member 1)
- SLC13A2 (solute carrier family 13 member 2)
- SLC15A1 (solute carrier family 15 member 1)
- SLC17A8 (solute carrier family 17 member 8)
- SLC23A1 (solute carrier family 23 member 1)
- SLC23A3 (solute carrier family 23 member 3)
- SLC28A2 (solute carrier family 28 member 2)
- SLC51B (SLC51 subunit beta)
- SLC5A1 (solute carrier family 5 member 1)
- SLC5A9 (solute carrier family 5 member 9)
- SLC6A19 (solute carrier family 6 member 19)
- SLC6A20 (solute carrier family 6 member 20)
- SLC7A9 (solute carrier family 7 member 9)
- SMIM24 (small integral membrane protein 24)
- SPINK4 (serine peptidase inhibitor Kazal type 4)
- SULT1C3 (sulfotransferase family 1C member 3)
- TBX10 (T-box transcription factor 10)
- TM4SF20 (transmembrane 4 L six family member 20)
- TM6SF2 (transmembrane 6 superfamily member 2)
- TMEM150B (transmembrane protein 150B)
- TMEM253 (transmembrane protein 253)
- TMIGD1 (transmembrane and immunoglobulin domain containing 1)
- TREH (trehalase)
- TUBAL3 (tubulin alpha like 3)
- UGT1A5 (UDP glucuronosyltransferase family 1 member A5)
- VIL1 (villin 1)
- VPREB3 (V-set pre-B cell surrogate light chain 3)
- XPNPEP2 (X-prolyl aminopeptidase 2)
